Gene list: cysltr1
Organism: Homo sapiens
Source: Harmonizome dataset GeneRIF Biological Term Annotations
Set type: biological term
Association: gene-biological term associations from literature-supported statements describing functions of genes
Measurement: association by literature curation
cysteinyl leukotriene receptor 1. This gene encodes a member of the G-protein coupled receptor 1 family. The encoded protein is a receptor for cysteinyl leukotrienes, and is involved in mediating bronchoconstriction via activation of a phosphatidylinositol-calcium second messenger system. Activation of the encoded receptor results in contraction and proliferation of bronchial smooth muscle cells, eosinophil migration, and damage to the mucus layer in the lung. Upregulation of this gene is associated with asthma and dysregulation may also be implicated in cancer. Alternative splicing results in multiple transcript variants. [provided by RefSeq, Aug 2013] (NCBI Entrez Gene Database, 10800)

Genes (2):
- CYSLTR1 (cysteinyl leukotriene receptor 1)
- LTC4S (leukotriene C4 synthase)
